Organism: Danio rerio
Source: Alliance of Genome Resources curated wild-type expression
Aspect: zebrafish anatomy

Genes expressed here (8):
- tas1r1 (taste receptor, type 1, member 1): (Adult, RNA in situ) PMID:16274966
- tas2r200.2 (taste receptor, type 2, member 200, tandem duplicate 2): (Adult, RNA in situ) PMID:16274966
- tas2r200.1 (taste receptor, type 2, member 200, tandem duplicate 1): (Adult, RNA in situ) PMID:16274966
- plcb2 (phospholipase C, beta 2): (Adult, RNA in situ) PMID:16274966
- tas1r2.2 (taste receptor, type 1, member 2, tandem duplicate 2): (Adult, RNA in situ) PMID:16274966
- trpm5 (transient receptor potential cation channel, subfamily M, member 5): (Juvenile:Days 45-89, RNA in situ) PMID:17885593; (Adult, RNA in situ) PMID:17885593
- tas1r3 (taste receptor, type 1, member 3): (Adult, RNA in situ) PMID:16274966
- tas1r2.1 (taste receptor, type 1, member 2, tandem duplicate 1): (Adult, RNA in situ) PMID:16274966

Structure: gill raker
Dermal bone that is a small anterior projection present on all of pharyngeal arches 3-7.  They support the gills.  The rakers have epithelial denticles and both their gross and fine structure serves to retain food particles in the mouth.
Identifier: ZFA:0000356
Synonyms: gill rakers
Parent terms: is a dermal bone; part of pharyngeal arch 3-7 skeleton
